Organism: Saccharomyces cerevisiae
Source: YeastEnrichr library GO Biological Process 2018
Set type: genes annotated to a Gene Ontology biological process

Genes (22):
- ADR1 (DNA-binding transcription factor ADR1)
- CAT8 (DNA-binding transcription factor CAT8)
- CST6 (Cst6p)
- ERT1 (Ert1p)
- GAL3 (transcriptional regulator GAL3)
- GAL4 (galactose-responsive transcription factor GAL4)
- HAP1 (Hap1p)
- HAP2 (transcription activator HAP2)
- HAP3 (Hap3p)
- HAP4 (transcription factor HAP4)
- HAP5 (Hap5p)
- OAF1 (oleate-activated transcription factor OAF1)
- PIP2 (oleate-activated transcription factor PIP2)
- RDS2 (gluconeogenesis transcription factor RDS2)
- SIP4 (Sip4p)
- SNF5 (Snf5p)
- SSN2 (Ssn2p)
- SSN3 (cyclin-dependent serine/threonine protein kinase SSN3)
- STB3 (Stb3p)
- SWI1 (Swi1p)
- SWI3 (Swi3p)
- USV1 (Usv1p)

Gene set: carbon catabolite activation of transcription from RNA polymerase II promoter (GO:0000436)
